integrin mediated signaling pathway
Mus musculus, Rat Genome Database Pathway Ontology annotations

Integrins signal bi-directionally across the plasma membrane and provide an example of mechanotransduction. Inside-out signaling modulates their interaction with ligands to regulate cell adhesion and ECM organization. Ligand binding initiates and shapes many signaling events and links to the cytoskeleton. Via protein clustering and ECM organization integrins synergize with and/or modulate various growth factor pathways. Integrin signaling regulates multiple processes including gene expression, cell proliferation, differentiation and survival.

Identifier: PW:0000286
Parent terms: is a cell adhesion signaling pathway; is a mechanotransduction pathway
Child terms with annotated genes: altered integrin mediated signaling pathway (6)
Evidence codes: IMP mutant phenotype; ISO sequence orthology; TAS traceable author statement

Genes annotated directly (50):
- Apbb1ip (amyloid beta precursor protein binding family B member 1 interacting protein): TAS PMID:18363565
- Fabp3 (fatty acid binding protein 3, muscle and heart): ISO PMID:23719537
- Fblim1 (filamin binding LIM protein 1): ISO PMID:23860236
- Fermt1 (fermitin family member 1): ISO PMID:23860236
- Fermt2 (fermitin family member 2): ISO PMID:23860236
- Fermt3 (fermitin family member 3): ISO PMID:23860236
- Flna (filamin, alpha): TAS PMID:23719537
- Flnb (filamin, beta): TAS PMID:23719537
- Flnc (filamin C, gamma): TAS PMID:23719537
- Ilk (integrin linked kinase): ISO PMID:12629168; ISO PMID:16493410; ISO PMID:8538749
- Ilkap (integrin-linked kinase-associated serine/threonine phosphatase 2C): ISO PMID:16493410
- Itga1 (integrin alpha 1): ISO PMID:17543136
- Itga10 (integrin, alpha 10): ISO PMID:17543136
- Itga11 (integrin alpha 11): ISO PMID:17543136
- Itga2 (integrin alpha 2): ISO PMID:17543136
- Itga2b (integrin alpha 2b): ISO PMID:17543136
- Itga3 (integrin alpha 3): ISO PMID:12297042; ISO PMID:17543136
- Itga4 (integrin alpha 4): ISO PMID:17543136
- Itga5 (integrin alpha 5 (fibronectin receptor alpha)): ISO PMID:17543136
- Itga6 (integrin alpha 6): ISO PMID:17543136
- Itga7 (integrin alpha 7): ISO PMID:1315319; ISO PMID:17543136
- Itga8 (integrin alpha 8): IMP PMID:9054500; ISO PMID:17543136
- Itga9 (integrin alpha 9): ISO PMID:17543136
- Itgad (integrin, alpha D): ISO PMID:17543136
- Itgae (integrin alpha E, epithelial-associated): ISO PMID:17543136
- Itgal (integrin alpha L): ISO PMID:17543136
- Itgam (integrin alpha M): IMP PMID:34630381; ISO PMID:17543136
- Itgav (integrin alpha V): ISO PMID:12639933; ISO PMID:17543136
- Itgax (integrin alpha X): ISO PMID:17543136
- Itgb1 (integrin beta 1 (fibronectin receptor beta)): ISO PMID:12639933; ISO PMID:17543136
- Itgb1bp1 (integrin beta 1 binding protein 1): TAS PMID:23719537; ISO PMID:23860236
- Itgb2 (integrin beta 2): ISO PMID:17543136
- Itgb3 (integrin beta 3): ISO PMID:12639933; ISO PMID:17543136; ISO PMID:7528107
- Itgb4 (integrin beta 4): ISO PMID:17543136
- Itgb5 (integrin beta 5): ISO PMID:17543136; ISO PMID:8799848
- Itgb6 (integrin beta 6): ISO PMID:17543136
- Itgb7 (integrin beta 7): ISO PMID:17543136
- Itgb8 (integrin beta 8): ISO PMID:17543136
- Krit1 (KRIT1, ankyrin repeat containing): ISO PMID:23719537; ISO PMID:23860236
- Lims1 (LIM and senescent cell antigen-like domains 1): ISO PMID:16493410
- Lims2 (LIM and senescent cell antigen like domains 2): ISO PMID:16493410
- Nck2 (non-catalytic region of tyrosine kinase adaptor protein 2): ISO PMID:16493410
- Parva (parvin, alpha): ISO PMID:16493410
- Parvb (parvin, beta): ISO PMID:16493410
- Parvg (parvin, gamma): ISO PMID:16493410
- Ptk2 (PTK2 protein tyrosine kinase 2): ISO PMID:15108811
- Pxn (paxillin): ISO PMID:16493410
- Sharpin (SHANK-associated RH domain interacting protein): TAS PMID:23719537; ISO PMID:23860236
- Tln1 (talin 1): TAS PMID:18363565; ISO PMID:23860236
- Tln2 (talin 2): ISO PMID:23860236
